Hypokalemic periodic paralysis
Homo sapiens, Enrichr library Rare Diseases AutoRIF ARCHS4 Predictions

Set type: genes associated with a disease
Resource: https://amp.pharm.mssm.edu/geneshot/

Genes (200):
ABLIM2, ACO2, ACTA1, ACTN2, ACTN3, ADSS1, AKAP6, ALPK3, AMPD1, ANKRD23, APOBEC2, ARHGEF10L, ASB10, ASB2, ATP1A2, ATP2A1, ATP2A2, ATP2B2, BCL2L2, BIN1, C10orf71, CA3, CACNA1S, CACNB1, CACNG1,
CAMK2A, CAMK2B, CAND2, CAP2, CASQ1, CH17-472G23.4, CKM, CKMT2, CLCN4, CLIC5, CMYA5, COBL, COQ8A, CORO6, COX6A2, CRAT, CRY2, CTIF, DAB2IP, DCAF6, DDN, DHRS7C, DLG4, DNAJB2, DNM1,
DTNA, DUSP13B, DUSP26, DUSP3, ENO3, EPB41L1, FAIM2, FBP2, FBXO40, FHL1, FHL3, FITM1, FXYD1, FYCO1, GNAO1, GPD1L, GPRC5B, HHATL, HJV, HSPB8, IL17D, JPH2, KCNJ12, KCNJ9, KCNT1,
KIF1B, KIF1C, KIF5A, KLHL38, KLHL40, KLHL41, LDB3, LDHD, LMOD2, LRRC14B, LRRC2, LRRC20, LRRC39, LYNX1, MAOB, MAP1A, MAP4, MAPRE3, MB, MCF2L, MTSS2, MTURN, MYADML2, MYBPC1, MYBPC2,
MYF6, MYH2, MYL1, MYLK2, MYO18A, MYOM1, MYOM2, MYOM3, MYOT, MYOZ1, MYPN, NCS1, NDRG2, NDRG4, NEB, NEURL1, NFE2L1, NFIC, NFIX, NRAP, NT5C1A, OBSCN, OPTN, PDE4DIP, PDLIM3,
PEBP4, PERM1, PFKFB1, PFKM, PGAM2, PGM1, PINK1, PKD1, PLPP7, PPDPFL, PPFIA4, PPP1R3A, PPP1R3C, PPP3CB, PRKACA, PRKAG3, PYGM, RAP1GAP, RBFOX1, RP11-766F14.2, RPL3L, RPL7P3, RTN2, RYR1, SAMD4A,
SCN1B, SCN4A, SEMA6C, SGCA, SGCG, SH3BGR, SHISA4, SLC12A5, SLC25A23, SLC25A4, SLN, SMCO1, SMTNL1, SMTNL2, SMYD1, SNTA1, SPEG, SPTBN4, SRL, STAC3, STYXL2, SVIL, SYNM, SYNPO, SYNPO2L,
SYPL2, TACC2, TCAP, TCEA3, TEF, THRA, TMEM38A, TMOD4, TNNC1, TNNC2, TNNI2, TNNT1, TNNT3, TOLLIP, TOM1L2, TP53INP2, TPPP, TRDN, TRIM54, TXLNB, UCP3, UNC45B, WI2-1896O14.1, XIRP2, ZBTB47
